# agammaglobulinemia 1

Organism: Xenopus tropicalis
Source: Alliance of Genome Resources disease annotations
Evidence codes: IEA electronic annotation

An agammaglobulinemia that has material basis in homozygous or compound heterozygous mutation in the mu heavy-chain gene (IGHM) on chromosome 14q32.

Associated genes (1):
- XB5734592 (uncharacterized XB5734592): implicated via orthology, IEA based on IGHM (Hsa)

Identifier: DOID:0081136
Synonyms: Agammaglobulinemia 1, Autosomal Recessive; AGM1; autosomal recessive agammaglobulinemia due to IGHM defect
Parent terms: is a autosomal recessive disease; is a agammaglobulinemia
